Organism: Homo sapiens
Source: Gene Ontology annotations
Aspect: biological process
Evidence codes: IEA electronic annotation; ISS sequence or structural similarity; TAS traceable author statement

Genes annotated directly (7):
- ARTN (artemin): involved in, TAS PMID:9883723
- EML1 (EMAP like 1): involved in, ISS; IEA
- KCNA1 (potassium voltage-gated channel subfamily A member 1): involved in, IEA
- PAFAH1B1 (platelet activating factor acetylhydrolase 1b regulatory subunit 1): involved in, ISS PMID:10729324
- PLXNB2 (plexin B2): involved in, ISS; IEA
- RACGAP1 (Rac GTPase activating protein 1): involved in, ISS; IEA
- SHH (sonic hedgehog signaling molecule): involved in, ISS

Further genes annotated to more specific terms (11):
AKNA, ARHGEF2, DCT, DOCK7, FGF13, FGFR2, NUMB, NUMBL, RAB10, SOX5, TEAD3

GO term: neuroblast proliferation
The expansion of a neuroblast population by cell division. A neuroblast is any cell that will divide and give rise to a neuron.
Identifier: GO:0007405
Parent terms: is a neural precursor cell proliferation; part of generation of neurons
Child terms with annotated genes: neuroblast division (11)
